# POU2F3 (POU class 2 homeobox 3)

Organism: Homo sapiens
Source: ChEA3 tissue library, endocrine glands
Content: genes co-expressed with the factor in samples of this tissue

Co-expressed genes (300):
C10orf71 ESRRG EHF SYCP2L SLC39A2 LRRC61 ARHGEF37 RAPGEF5 IPMK RCAN1 CISD1 GREM2 PTPN23 KIF13B MICOS10-NBL1 TNFSF10 KLF17P2 FILIP1L DMRT2 SPTB PLCB1 SLC7A8 EPOP CASR VMO1
ZBED10P GCM2 BSPRY PCDHAC2 ID2 PPM1B RHOV RAB15 SYT12 PTN MORN5 ADGRG2 PVALB NLRP5 EPHA1 GATA3 ARHGAP44 EPB41L3 MCC FOXL2 CXCL16 TDRKH TM4SF5 FBLN1 SIX1
CRACD CD59 PCDHAC1 PPM1H PAX1 SLC36A1 CGN CADM4 FAM107B MYO5A DIRAS1 ATP6AP2 CHRNA4 LOC102723475 RNF217 RP1-128M12.3 FAM131B ANKRD34B EMX1 TINF2 PLEKHF1 TNFRSF18 SLC7A7 HSPB8 CAB39L
BX842568.1 IL17RD CFAP95 AC006994.3 CD109 ATP1B1 DSC2 PRLR ADAM23 MAFB IFIH1 SGK1 RAB17 KANSL1L CLIC6 ESPN STEAP3 IL23A VDR RAB11FIP5 SYK KIAA1549L SEPTIN5 LYNX1 OSGIN2
MAP7 DENND1C CABCOCO1 KLHDC7B SLC4A2 DHRS7 RAB19 SMKR1 TBC1D1 MBP ANKRD34A EPHA7 CD4 AC013461.1 C19orf81 MSX2 CCDC86 RP11-1223D19.5 GPR162 ALDH3B2 PPP1R3D YPEL5 DCAF12L2 WWP1 ACSL3
PACS1 FRMPD4 INPP1 POU2AF2 KCNJ13 CHDH ZMYND15 DCTN1 PGCKA1 RLN1 GAD1 VASH2 FBXO2 RALB PLCL1 YPEL2 PRSS22 S100A11 AC008268.2 ZNF664 RIMS3 TMEM61 PDZD8 SIGLEC5 CLEC2L
TMED10P2 MGAT4A RETREG1 RTKN RTN1 LRP10 ENPEP NCKIPSD FOXJ2 HMGXB3 GLS GLTPD2 PGM5P4 H1-0 KL LGI2 ETS2 ATP7B MYO6 NUCB2 EPN3 PTH DOP1B N4BP3 DSG2
CNNM3 SV2A SAXO1 FAAH2 CCDC160 SOCS2 TPSP2 DNAH11 PLA1A AC079325.6 DMRT3 PDE4A GNAT2 AC011295.1 RNF39 CHGA GMIP PACSIN1 RP11-696F10.1 FAM25C SGCG STK38L RP11-475E11.9 SLC17A5 PTPRD
AC003002.4 PLA2G4A RNF225 ZC3H13 NEXMIF EEIG1 PRKCG ANO6 VN1R83P B4GALNT3 ROR1 ACVR1B TTC22 HMGB3P22 BCRP8 CLTRN SHROOM3 GCNT1 RP11-54F2.1 EFNB3 ARF3 ERP29 MAF PRPH2 GUCY1B1
LRRFIP1 FLRT3 HCG4P3 ENPP7P2 PALLD BPIFA4P LRRC10B GPR160 SREBF2 MIR1199 ITGAV HNRNPCL3 COBL ABCG4 FAM171A1 NUAK1 MKRN2OS IRX3 HDC OSTF1 ZNF324B BX842568.2 PLAT BCL2L2 AC026954.6
CTD-2006C1.13 SETP3 TRIM47 NDRG1 CYCSP26 MYBPC2 TNIP1 ROR2 OR10AE3P RP11-554D15.2 B4GALNT4 GTF2F2P2 XXBAC-BPG116M5.17 TGM7 TLK1P1 HNRNPCL4 RP11-407N17.3 ZNRF2P3 OR2K2 PLP1 AMOT FAM74A3 CRCT1 LONRF2P2 ACTN4
TMPRSS5 CH17-124M20.1 AC067940.1 NUCB1 AHCYL1 FCF1P1 SUPT20HL1 CBLC RP11-651K21.1 PMS2P7 PITX2 RAB6C STXBP5 SDR16C5 ADRB1 ANKRD34C PTGES RCBTB1 PPDPFL SERINC2 NDST2 CLCA1 KLF1 HCAR1 CFB
